Organism: Mus musculus
Source: miEAA, GO Annotations indirect mature

microRNAs (4):
mmu-let-7b-5p, mmu-miR-181a-5p, mmu-miR-26a-5p, mmu-miR-340-5p

microRNA set: response to peptide (GO:1901652)
